Relations of Homo sapiens PTGES3L-AARSD1 in curated interaction databases, through Pathway Commons

PTGES3L-AARSD1 interacts with ALKBH2 (IntAct/BioGRID) [PMID 28514442, 33961781]; ALMS1 (IntAct/BioGRID) [PMID 28514442, 33961781]; APAF1 (IntAct/BioGRID) [PMID 28514442]; ARAF (IntAct) [PMID 25036637]; ARID4B (IntAct/BioGRID) [PMID 32296183]; ARPC1A (BioGRID) [PMID 22863883]; ARPC2 (BioGRID) [PMID 22863883]; ARPC5 (BioGRID) [PMID 22863883]; ARRB2 (IntAct/BioGRID) [PMID 28514442, 33961781]; BAG2 (IntAct) [PMID 25036637]; BORA (IntAct/BioGRID) [PMID 28514442, 33961781]; BRCA2 (IntAct/BioGRID) [PMID 28514442, 33961781]; CALR (BioGRID) [PMID 22863883]; CALU (BioGRID) [PMID 22863883]; CCNF (BioGRID) [PMID 36114006]; CDK10 (IntAct) [PMID 25036637]; CFLAR (IntAct) [PMID 25036637]; CFTR (IntAct) [PMID 35156780]; CLCN2 (IntAct) [PMID 25036637]; COPG1 (IntAct) [PMID 25036637]; CRAT (IntAct) [PMID 25036637]; CREB3 (BioGRID) [PMID 33961781]; CSNK1E (IntAct) [PMID 25036637]; CTCFL (IntAct) [PMID 25036637]; DDHD2 (IntAct/BioGRID) [PMID 28514442, 33961781].
PTGES3L-AARSD1 interacts with DERL2 (BioGRID) [PMID 33961781]; DET1 (IntAct) [PMID 25036637]; DNAJA4 (IntAct) [PMID 25036637]; DNAJB6 (IntAct/BioGRID) [PMID 25036637, 33961781]; DNM3 (IntAct) [PMID 25036637]; DPPA3 (BioGRID) [PMID 33961781]; DYNLT1 (IntAct/BioGRID) [PMID 25036637, 32296183]; DYRK1A (BioGRID) [PMID 31024071]; EFTUD2 (BioGRID) [PMID 22863883]; EGLN3 (BioGRID) [PMID 26972000]; EIF2AK4 (IntAct) [PMID 25036637]; EIF4A3 (BioGRID) [PMID 33961781]; EIPR1 (IntAct) [PMID 25036637]; ELP4 (BioGRID) [PMID 33961781]; ERBB2 (IntAct/BioGRID) [PMID 25036637, 31980649]; ERCC2 (IntAct) [PMID 25036637]; ERCC6L (IntAct/BioGRID) [PMID 28514442, 33961781]; FAAP100 (IntAct/BioGRID) [PMID 32296183]; FAM83H (IntAct/BioGRID) [PMID 28514442, 33961781]; FAS (BioGRID) [PMID 34917906]; FBH1 (IntAct) [PMID 25036637]; FBXL14 (IntAct) [PMID 25036637]; FBXO24 (IntAct) [PMID 25036637]; FBXO7 (IntAct/BioGRID) [PMID 28514442, 33961781]; FIGNL1 (IntAct/BioGRID) [PMID 28514442].
PTGES3L-AARSD1 interacts with FOXD4L6 (IntAct) [PMID 25036637]; FUBP1 (BioGRID) [PMID 22863883]; GDPD5 (BioGRID) [PMID 33961781]; GNA13 (IntAct/BioGRID) [PMID 25036637, 33961781]; GNA15 (IntAct) [PMID 25036637]; GNAL (IntAct) [PMID 25036637]; GNAZ (IntAct) [PMID 25036637]; GNB1 (IntAct) [PMID 25036637]; GNB2 (IntAct) [PMID 25036637]; GNB5 (IntAct) [PMID 25036637]; GTF2E1 (BioGRID) [PMID 22863883]; GTF2IRD2 (IntAct) [PMID 25036637]; GTF3C5 (IntAct) [PMID 25036637]; HARS1 (BioGRID) [PMID 22863883]; HAUS6 (BioGRID) [PMID 33961781]; HECTD1 (IntAct/BioGRID) [PMID 25036637, 28514442, 33961781]; HNRNPH1 (BioGRID) [PMID 26760575]; HOOK1 (IntAct/BioGRID) [PMID 28514442, 33961781]; HPS5 (IntAct/BioGRID) [PMID 28514442, 33961781]; HSPA1A (BioGRID) [PMID 32687490]; HSPA1B (BioGRID) [PMID 32687490]; HSPA2 (IntAct) [PMID 25036637]; HSPA7 (BioGRID) [PMID 32687490]; HSPB1 (IntAct/BioGRID) [PMID 25036637]; HUS1B (IntAct) [PMID 25036637].
PTGES3L-AARSD1 interacts with IFRD2 (IntAct) [PMID 25036637]; IRF3 (IntAct) [PMID 25036637]; IRS4 (IntAct/BioGRID) [PMID 25036637]; ITPRID2 (IntAct/BioGRID) [PMID 28514442, 33961781]; JADE2 (IntAct/BioGRID) [PMID 26186194, 28514442, 33961781]; KAT5 (IntAct) [PMID 25036637]; KEAP1 (IntAct) [PMID 25036637]; KIF1A (IntAct/BioGRID) [PMID 28514442]; KLHL38 (IntAct) [PMID 25036637]; LAP3 (BioGRID) [PMID 22863883]; LRRK2 (IntAct) [PMID 31046837]; LUZP1 (IntAct/BioGRID) [PMID 28514442, 33961781]; MAP3K7 (IntAct/BioGRID) [PMID 28514442, 33961781]; MARCHF7 (BioGRID) [PMID 33961781]; MCM5 (IntAct) [PMID 25036637]; MCM7 (IntAct) [PMID 25036637]; MED22 (BioGRID) [PMID 33961781]; MLF1 (IntAct/BioGRID) [PMID 25036637, 28514442, 33961781]; MLF2 (IntAct) [PMID 25036637]; MOS (IntAct) [PMID 25036637]; MYC (BioGRID) [PMID 29467282]; NBR1 (BioGRID) [PMID 33545068]; NCAPG (IntAct/BioGRID) [PMID 28514442]; NIF3L1 (BioGRID) [PMID 22863883]; NLRP12 (IntAct) [PMID 25036637].
PTGES3L-AARSD1 interacts with NPHP3 (IntAct/BioGRID) [PMID 28514442, 33961781]; NR1H3 (IntAct) [PMID 25036637]; OGT (BioGRID) [PMID 32994395]; PARVG (IntAct/BioGRID) [PMID 26186194, 28514442, 33961781]; PEAK1 (IntAct/BioGRID) [PMID 28514442, 33961781]; PFDN1 (BioGRID) [PMID 22863883]; PFDN5 (BioGRID) [PMID 22863883]; PIWIL2 (IntAct) [PMID 25036637]; PIWIL4 (IntAct) [PMID 25036637]; PLEKHA4 (BioGRID) [PMID 31091453]; PLEKHG7 (IntAct/BioGRID) [PMID 28514442, 33961781]; POC5 (IntAct/BioGRID) [PMID 28514442, 33961781]; PPP1R12A (BioGRID) [PMID 22863883]; PPP1R14B (BioGRID) [PMID 26344197]; PPP2CB (BioGRID) [PMID 22863883]; PRAME (IntAct) [PMID 25036637]; PRKACA (BioGRID) [PMID 22863883]; PRKAR1B (BioGRID) [PMID 33961781]; PRKN (BioGRID) [PMID 35256949]; PRPF6 (IntAct) [PMID 25036637]; PSMC2 (IntAct) [PMID 25036637]; PSMC4 (IntAct) [PMID 25036637]; PSMD2 (IntAct) [PMID 25036637]; PSMD3 (IntAct) [PMID 25036637]; PYCR3 (BioGRID) [PMID 33961781].
PTGES3L-AARSD1 interacts with QPRT (BioGRID) [PMID 33961781]; RAD21 (IntAct/BioGRID) [PMID 28514442, 33961781]; RAD54L2 (IntAct) [PMID 25036637]; RAF1 (IntAct) [PMID 25036637]; RBM14 (IntAct/BioGRID) [PMID 28514442, 33961781]; REC8 (IntAct) [PMID 25036637]; RGS11 (IntAct) [PMID 25036637]; RGS20 (IntAct/BioGRID) [PMID 28514442, 33961781]; RGS6 (IntAct) [PMID 25036637]; RHOJ (IntAct/BioGRID) [PMID 26186194, 28514442, 33961781]; RIC8B (IntAct/BioGRID) [PMID 28514442, 33961781]; RICTOR (IntAct/BioGRID) [PMID 28514442, 33961781]; RPA1 (BioGRID) [PMID 22863883]; RPA3 (BioGRID) [PMID 22863883]; RPL23 (IntAct/BioGRID) [PMID 28514442, 33961781]; RPRD1B (BioGRID) [PMID 22863883]; RPS14P3 (BioGRID) [PMID 33961781]; RPUSD2 (BioGRID) [PMID 22863883]; S100P (BioGRID) [PMID 33961781]; SASS6 (IntAct/BioGRID) [PMID 28514442, 33961781]; SBDS (BioGRID) [PMID 26344197]; SEPTIN2 (BioGRID) [PMID 26344197]; SEPTIN8 (BioGRID) [PMID 26344197]; SERPINH1 (IntAct/BioGRID) [PMID 25036637]; SETDB1 (IntAct) [PMID 25036637].
PTGES3L-AARSD1 interacts with SH3GL1 (BioGRID) [PMID 22863883]; SH3GLB1 (BioGRID) [PMID 22863883]; SH3GLB2 (BioGRID) [PMID 22863883]; SIM2 (IntAct) [PMID 25036637]; SIRT6 (IntAct) [PMID 25036637]; SKP2 (IntAct) [PMID 25036637]; SMAD4 (BioGRID) [PMID 31932471]; SMARCD2 (IntAct) [PMID 25036637]; SNCA (BioGRID) [PMID 36634849]; SPANXN3 (IntAct/BioGRID) [PMID 32296183]; SRM (BioGRID) [PMID 26344197]; STIL (IntAct/BioGRID) [PMID 28514442, 33961781]; TAB1 (IntAct/BioGRID) [PMID 28514442, 33961781]; TARS1 (BioGRID) [PMID 26344197]; TAT (IntAct/BioGRID) [PMID 26186194, 28514442, 33961781]; TBCB (BioGRID) [PMID 26344197]; TDRD9 (IntAct) [PMID 25036637]; TET3 (IntAct) [PMID 25036637]; TFDP3 (IntAct) [PMID 25036637]; THG1L (BioGRID) [PMID 22863883]; TLR7 (IntAct) [PMID 25036637]; TOP3B (IntAct) [PMID 25036637]; TP53RK (BioGRID) [PMID 22863883]; TPD52L2 (BioGRID) [PMID 22863883]; TRAPPC4 (IntAct/BioGRID) [PMID 28514442].
PTGES3L-AARSD1 interacts with TRIM17 (IntAct) [PMID 25036637]; TRIM45 (IntAct/BioGRID) [PMID 28514442, 32296183, 33961781]; TRIM67 (BioGRID) [PMID 36215168]; TRIM7 (IntAct) [PMID 25036637]; TRIP13 (IntAct/BioGRID) [PMID 28514442]; TRMT10A (BioGRID) [PMID 22863883]; TSSK6 (IntAct) [PMID 25036637]; TTC1 (BioGRID) [PMID 22863883]; TUBA1A (IntAct/BioGRID) [PMID 25036637]; TUBB1 (IntAct) [PMID 25036637]; TUBB2A (IntAct) [PMID 25036637]; TUBB4A (IntAct) [PMID 25036637]; TXK (BioGRID) [PMID 33961781]; UBL4B (BioGRID) [PMID 33961781]; UBQLN2 (BioGRID) [PMID 22863883]; UBXN1 (IntAct/BioGRID) [PMID 28514442, 33961781]; USP10 (IntAct/BioGRID) [PMID 28514442, 33961781]; USP18 (IntAct) [PMID 25036637]; USP19 (IntAct) [PMID 25036637]; USP49 (IntAct) [PMID 25036637]; VHL (IntAct) [PMID 25036637]; WNK1 (IntAct/BioGRID) [PMID 28514442, 33961781]; WSB2 (IntAct) [PMID 25036637]; XPO5 (BioGRID) [PMID 22863883]; YKT6 (IntAct/BioGRID) [PMID 28514442, 33961781].
PTGES3L-AARSD1 interacts with ZBED4 (IntAct) [PMID 25036637]; ZC3H7B (IntAct) [PMID 25036637]; ZMYND19 (IntAct/BioGRID) [PMID 32296183]; ZNF185 (IntAct/BioGRID) [PMID 32296183].